juvenile absence epilepsy 1
Caenorhabditis elegans, Alliance of Genome Resources disease annotations

A juvenile absence epilepsy that has material basis in heterozygous mutation in EFHC1 on 6p12.2.

Identifier: DOID:0111324
Synonyms: EJA1; JAE1
Parent terms: is a juvenile absence epilepsy
Evidence codes: IEA electronic annotation

Associated genes (1):
- efhc-1 (DM10 domain-containing protein): implicated via orthology, IEA based on EFHC1 (Hsa)
